Organism: Drosophila melanogaster
Source: Gene Ontology annotations
Aspect: biological process
Evidence codes: IBA biological aspect of ancestor; IEA electronic annotation; IMP mutant phenotype; ISS sequence or structural similarity

Genes annotated directly (4):
- FASN1 (Fatty acid synthase 1): involved in, IMP PMID:31422916
- Torsin (torsin): involved in, IMP PMID:27453503
- Agps (Alkylglycerone phosphate synthase): involved in, IEA; IBA; ISS PMID:22758915
- Cds (CDP-diacylglycerol synthase): involved in, IMP PMID:26791243

Genes annotated directly: involved in, IEA (5):
qless, CG6012, spidey, CG1998, CG11162

Further genes annotated to more specific terms (247):
Acat1, ACC, Acsf3, Acsl, Acsx1L, Acsx1R, Acsx2, Acsx3, Acsx4, Agpat1, Agpat2, alpha4GT1, alpha4GT2, Arv1, Atg14, Atg6, ATPCL, Baldspot, bbc, beg, beta4GalNAcTA, beta4GalNAcTB, bgm, bond, brn,
C1GalTA, CDase, CG11200, CG12170, CG13978, CG14881, CG15531, CG15533, CG15534, CG15739, CG15880, CG16904, CG16935, CG17026, CG17027, CG17028, CG17029, CG17821, CG17999, CG18586, CG18609, CG1941, CG1946, CG2201, CG2604,
CG30008, CG31141, CG31522, CG31523, CG33110, CG33116, CG33120, CG33331, CG3376, CG34194, CG34384, CG3566, CG3603, CG3632, CG42271, CG4563, CG4830, CG4907, CG5065, CG5167, CG5326, CG5342, CG5568, CG5608, CG6051,
CG6178, CG6660, CG6790, CG6870, CG6962, CG7149, CG7724, CG7840, CG7990, CG8303, CG8306, CG8534, CG8630, CG8834, CG8888, CG9389, CG9391, CG9458, CG9459, CG9547, CG9743, CG9747, CG9993, CLS, Coq2,
Cpes, Cyp6t3, dare, Desat1, Desat2, Dgat2, Dgk, Dhdds, dib, Dolk, Dpm1, Dpm2, Dpm3, eas, ecd, egh, Elo68alpha, Elo68beta, eloF, Elovl7, Fa2h, fab1, Fad2, FASN2, FASN3,
FIG4, Fpps, frj, fwd, GABPI, ghi, GlcAT-P, GlcAT-S, GlcT, Gnpat, GstE14, Hacd1, Hacd2, hll, Hmgcl, Hmgcr, Hmgs, Hyccin, Hydr1, Hydr2, Idi, ifc, Inos, IP3K1, IP3K2,
Ip6k, jhamt, Kdsr, lace, Las, LBR, Lipt2, LPCAT, Lpin, Marf, mdy, mino, mld, Mppe, Mulk, Mvd, Mvk, ND-ACP, nes, ninaB, norpA, Npc1a, Npc2a, Npc2b, nSMase,
nvd, Pcyt1, Pcyt2, pdgy, Pdss2, Pect, Pepck1, Pepck2, Pex3, PGAP2, PGAP3, PGAP5, PGS1, phtm, Pi3K21B, Pi3K59F, Pi3K68D, Pi3K92E, Pi4KIIalpha, Pi4KIIIalpha, PIG-A, PIG-B, PIG-C, PIG-F, PIG-G,
PIG-H, PIG-K, PIG-L, PIG-M, PIG-N, PIG-O, PIG-P, PIG-Q, PIG-S, PIG-U, PIG-V, PIG-Wa, PIG-Wb, PIG-X, PIG-Z, PIP4K, PIP5K59B, Pis, Pisd, Pld, Pmvk, Pss, PTPMT1, puml, Pxt,
qm, rdgA, sad, Sc2, schlank, shd, sit, Sk1, Sk2, sktl, SMSr, spo, spok, Spt-I, sro, Su(P), Tango14, Ttc7, usp, Uvrag, Vps15, woc

GO term: lipid biosynthetic process
The chemical reactions and pathways resulting in the formation of lipids, compounds soluble in an organic solvent but not, or sparingly, in an aqueous solvent.
Identifier: GO:0008610
Synonyms: lipid anabolism; lipid biosynthesis; lipid formation; lipid synthesis; lipogenesis
Parent terms: is a lipid metabolic process; is a biosynthetic process
Child terms with annotated genes: fatty acid biosynthetic process (52); steroid biosynthetic process (30); isoprenoid biosynthetic process (18); ether lipid biosynthetic process (3); phospholipid biosynthetic process (107); glycolipid biosynthetic process (47); sphingolipid biosynthetic process (52); glycerolipid biosynthetic process (101); neutral lipid biosynthetic process (12); fatty acid derivative biosynthetic process (23)
